Organism: Homo sapiens
Source: Enrichr library Rare Diseases AutoRIF Gene Lists
Set type: genes associated with a disease
Resource: https://amp.pharm.mssm.edu/geneshot/

Genes (15):
AIDA BCR CAST CLTCL1 DRC5 LBP MARCO MNX1 MORN1 NOP53 PDZD2 PTEN SPTBN5 VANGL1 WNT3

Gene list: Sacral defect with anterior meningocele
